Organism: Rattus norvegicus
Source: Enrichr library MoTrPAC 2023
Set type: genes responding to endurance training in rat tissues
Resource: https://motrpac-data.org/

Up-regulated or higher (8):
AABR07051716.1, AABR07060992.1, AABR07061068.2, AABR07065645.2, Galnt14, Gpr68, Itprip, Susd2

Gene list: T66-Lung Male 2W
